Organism: Homo sapiens
Source: ChEA3 tissue library, innate immunity
Content: genes co-expressed with the factor in samples of this tissue

Co-expressed genes (300):
NCS1, TNIP2, MSC, ADORA2A, MICALL1, SPHK1, WTAP, AMPD3, SMS, EIF1B, ICAM1, EHD1, WI2-1896O14.1, MMP19, CHMP4B, YRDC, USP12, CEBPB, TNIP1, NFKB2, AC010980.2, SRC, RABGEF1, ARL8B, SLCO4A1,
KMO, PBX4, SLC2A6, TJP2, RBM17, ARFGAP3, CCL4, PLAUR, ANKLE2, IRAK2, TRIP10, EPOP, LRP12, SGPP2, CCL3, PDSS1, RP11-465B22.3, HS3ST3B1, TLNRD1, GPAT4, METTL1, SOD2, INSIG1, MAMLD1, IER3,
DYRK3, ELOVL7, TTC4, SMIM3, RHEB, MAP2K3, NINJ1, TNFAIP8, DVL1, SLC41A2, SBNO2, KANK1, UBTD2, GSDME, DRAM1, MPZL1, PPP3CC, PIM3, BCL3, RP11-626A5.2, TICAM1, PDE4DIP, SMOX, PITPNB, C2orf76,
FAM107B, MB21D2, SAV1, LITAF, ELL2, TMEM217, CHST7, AIFM2, BTG3, LACTB, COXFA4L3, NFKBIB, PHLDB1, TMEM63B, KCNN4, GGN, GCKR, CEP170B, SQOR, MAFK, SCN1B, PIM1, PTPN1, ZBTB17, TNIP3,
PFKFB3, DNAJB5, CANT1, MOB2, HLX, FAM186B, TPRA1, PRKAG2, STARD3NL, DTX2, UBE2E1, DNAJB6, C8orf76, EMD, RELA, C1orf21, SDC4, CD44, SNN, NIPAL4, TMEM185B, PDGFB, RELB, SERPINB2, IL36RN,
MRGBP, GATA5, GRAMD1A, FLVCR2, KRT8P31, ARL8A, FNIP2, ADM, B4GALT5, SLCO3A1, IL4R, MOB3C, ZC3H12A, SOCS3, LSS, CXCL8, ADA, STAT4, IL1B, RALA, IL36G, ZFYVE28, UPP1, SLC43A3, BANP,
GMEB2, METRNL, ADPRS, TNFRSF1B, SPSB1, PLK3, UXS1, GPR137B, TP53INP2, ARID5A, ZNF598, SCARF1, NFKBIE, SNX9, OGFR, FSD1L, VAV1, IL10, RP1-228P16.1, MAD2L1BP, DNAJC25-GNG10, DNAJC25, ETS2, SMTN, STX4,
TRAF1, G0S2, PANX1, GCLM, DLL1, GLA, HIVEP2, UBE2D1, FPGS, STK17A, RPSAP50, ACSL1, DUSP21, RIOX1, KCMF1, SLC11A2, PALM2AKAP2, TNF, RHOC, LRRFIP2, TP53BP2, BCL2A1, RYBP, OPTN, KLF9,
ACSL5, GPR132, C1orf122, ZNRF1, ACOX3, ST3GAL4, ABI1, RASL11A, F3, ARHGEF10L, PTGR1, NAB1, NFKBIA, NECTIN2, URGCP, SAMTOR, BAMBI, TNFAIP2, LAMB3, RAB35, IL1RN, PSTPIP2, SMAD7, ZHX2, REM1,
CXCL3, SDF4, EOGT, BATF, RNF145, AMMECR1L, ACTN2, PTCHD3P1, PSEN1, CCRL2, PNRC1, RAB5A, MFHAS1, PTGIR, NANS, RP1-47A17.1, COQ10B, RDH14, MAPK13, PTGER2, TRAF3IP2, CDKN2B, STRIP2, CSF2, BMP1,
SPMIP3, PBDC1, CH17-472G23.4, YBX3, GBP2, CFAP99, C11orf91, PRR5, NFE2L2, MARCHF9, RP11-443P15.2, ZNF513, EREG, CCL4L2, GADD45G, TNFSF9, PTGES3P1, PMEPA1, ELL, CCL3L3, SETP9, LY6K, SLAMF1, DUSP29, SLC25A28,
GPR68, CXCL1, ETV3L, NRIP3, TNFRSF4, CDYL2, CXCL2, RILPL2, RHOU, PCGF5, TMEM115, IL15RA, SMG9, SAP30BP, RILP, IL15, RRP1, PNP, EIF1, EEF1AKMT3, TOM1, FNDC3B, CCDC9, MAPKAPK2, ATF3

Transcription factor: MSANTD3 (Myb/SANT DNA binding domain containing 3)
